# ETS1 (ETS proto-oncogene 1, transcription factor) (part 10 of 11)

Organism: Homo sapiens
Source: GTRD 20.06
Method: at least one ChIP-seq meta-cluster of the factor in the promoter, -1000 to +100 bp from the transcription start site

Bound genes, continued:
RNU6-1201P, RNU6-1203P, RNU6-1205P, RNU6-1209P, RNU6-1216P, RNU6-1226P, RNU6-1231P, RNU6-1234P, RNU6-1237P, RNU6-1243P, RNU6-1244P, RNU6-1251P, RNU6-1257P, RNU6-125P, RNU6-1261P, RNU6-1262P, RNU6-1264P, RNU6-1266P, RNU6-1272P, RNU6-1276P, RNU6-1279P, RNU6-1289P, RNU6-1299P, RNU6-1300P, RNU6-1305P,
RNU6-1306P, RNU6-1307P, RNU6-1309P, RNU6-1322P, RNU6-1327P, RNU6-1336P, RNU6-1337P, RNU6-136P, RNU6-138P, RNU6-143P, RNU6-144P, RNU6-148P, RNU6-158P, RNU6-163P, RNU6-170P, RNU6-172P, RNU6-173P, RNU6-174P, RNU6-177P, RNU6-178P, RNU6-188P, RNU6-193P, RNU6-19P, RNU6-2, RNU6-201P,
RNU6-210P, RNU6-213P, RNU6-220P, RNU6-221P, RNU6-225P, RNU6-230P, RNU6-237P, RNU6-238P, RNU6-244P, RNU6-253P, RNU6-262P, RNU6-26P, RNU6-270P, RNU6-273P, RNU6-283P, RNU6-284P, RNU6-285P, RNU6-288P, RNU6-28P, RNU6-293P, RNU6-298P, RNU6-299P, RNU6-307P, RNU6-316P, RNU6-323P,
RNU6-346P, RNU6-348P, RNU6-374P, RNU6-377P, RNU6-379P, RNU6-387P, RNU6-392P, RNU6-393P, RNU6-403P, RNU6-406P, RNU6-418P, RNU6-425P, RNU6-42P, RNU6-430P, RNU6-433P, RNU6-438P, RNU6-448P, RNU6-450P, RNU6-452P, RNU6-454P, RNU6-460P, RNU6-464P, RNU6-471P, RNU6-478P, RNU6-481P,
RNU6-491P, RNU6-492P, RNU6-494P, RNU6-502P, RNU6-503P, RNU6-522P, RNU6-531P, RNU6-536P, RNU6-539P, RNU6-541P, RNU6-548P, RNU6-552P, RNU6-554P, RNU6-559P, RNU6-563P, RNU6-564P, RNU6-565P, RNU6-566P, RNU6-574P, RNU6-57P, RNU6-588P, RNU6-592P, RNU6-593P, RNU6-600P, RNU6-605P,
RNU6-606P, RNU6-607P, RNU6-608P, RNU6-609P, RNU6-612P, RNU6-620P, RNU6-625P, RNU6-629P, RNU6-640P, RNU6-645P, RNU6-653P, RNU6-660P, RNU6-672P, RNU6-678P, RNU6-682P, RNU6-696P, RNU6-7, RNU6-703P, RNU6-711P, RNU6-725P, RNU6-728P, RNU6-730P, RNU6-73P, RNU6-743P, RNU6-745P,
RNU6-750P, RNU6-758P, RNU6-769P, RNU6-782P, RNU6-786P, RNU6-788P, RNU6-789P, RNU6-790P, RNU6-797P, RNU6-8, RNU6-809P, RNU6-821P, RNU6-823P, RNU6-824P, RNU6-826P, RNU6-831P, RNU6-833P, RNU6-842P, RNU6-844P, RNU6-845P, RNU6-856P, RNU6-858P, RNU6-861P, RNU6-863P, RNU6-875P,
RNU6-878P, RNU6-87P, RNU6-881P, RNU6-883P, RNU6-890P, RNU6-9, RNU6-914P, RNU6-919P, RNU6-920P, RNU6-921P, RNU6-925P, RNU6-927P, RNU6-929P, RNU6-92P, RNU6-930P, RNU6-933P, RNU6-940P, RNU6-943P, RNU6-946P, RNU6-947P, RNU6-949P, RNU6-94P, RNU6-951P, RNU6-952P, RNU6-968P,
RNU6-97P, RNU6-987P, RNU6-990P, RNU6-992P, RNU6-993P, RNU6ATAC, RNU6ATAC11P, RNU6ATAC17P, RNU6ATAC18P, RNU6ATAC22P, RNU6ATAC26P, RNU6ATAC29P, RNU6ATAC30P, RNU6ATAC32P, RNU6ATAC36P, RNU6ATAC9P, RNU7-1, RNU7-105P, RNU7-113P, RNU7-124P, RNU7-127P, RNU7-134P, RNU7-136P, RNU7-137P, RNU7-144P,
RNU7-161P, RNU7-169P, RNU7-171P, RNU7-176P, RNU7-180P, RNU7-181P, RNU7-182P, RNU7-194P, RNU7-195P, RNU7-200P, RNU7-27P, RNU7-38P, RNU7-40P, RNU7-45P, RNU7-49P, RNU7-4P, RNU7-50P, RNU7-54P, RNU7-57P, RNU7-60P, RNU7-65P, RNU7-7P, RNU7-88P, RNU7-95P, RNU7-96P,
RNVU1-1, RNVU1-14, RNVU1-15, RNVU1-17, RNVU1-18, RNVU1-19, RNVU1-2, RNVU1-21, RNVU1-22, RNVU1-23, RNVU1-24, RNVU1-26, RNVU1-27, RNVU1-28, RNVU1-2A, RNVU1-3, RNVU1-31, RNVU1-34, RNVU1-4, RNVU1-6, RNVU1-7, RNY1, RNY1P12, RNY1P13, RNY1P14,
RNY1P7, RNY3, RNY3P11, RNY4, RNY4P10, RNY4P14, RNY4P25, RNY4P27, RNY4P3, RNY4P30, RO60, ROBO1, ROBO2, ROBO3, ROBO4, ROCK1, ROCK1P1, ROCK2, ROGDI, ROM1, ROMO1, ROPN1L, ROR1, ROR2, RORA,
RORA-AS1, RORB, RORC, ROSSALIND, RP1, RP1L1, RP2, RP9, RP9P, RPA1, RPA2, RPA3, RPAIN, RPAP1, RPAP2, RPAP3, RPE, RPEL1, RPEP6, RPF1, RPF2, RPF2P1, RPGR, RPGRIP1, RPGRIP1L,
RPH3A, RPH3AL, RPH3AL-AS1, RPIA, RPL10, RPL10A, RPL10AP1, RPL10AP4, RPL10P1, RPL10P15, RPL10P16, RPL11, RPL12, RPL12P12, RPL12P23, RPL12P36, RPL12P6, RPL13, RPL13A, RPL13AP11, RPL13AP13, RPL13AP20, RPL13AP27, RPL13AP5, RPL13P,
RPL13P10, RPL13P12, RPL13P2, RPL13P5, RPL13P7, RPL14, RPL14P1, RPL14P6, RPL15, RPL15P11, RPL15P16, RPL17, RPL17-C18orf32, RPL17P21, RPL17P26, RPL17P30, RPL17P36, RPL17P39, RPL17P41, RPL17P46, RPL17P48, RPL17P50, RPL18, RPL18A, RPL18AP2,
RPL18AP4, RPL18AP5, RPL18P11, RPL19, RPL19P11, RPL19P14, RPL19P6, RPL21, RPL21P1, RPL21P100, RPL21P117, RPL21P12, RPL21P122, RPL21P125, RPL21P126, RPL21P127, RPL21P14, RPL21P18, RPL21P21, RPL21P25, RPL21P26, RPL21P33, RPL21P34, RPL21P5, RPL21P81,
RPL21P85, RPL21P86, RPL21P9, RPL21P96, RPL21P97, RPL22, RPL22L1, RPL22P19, RPL22P2, RPL22P20, RPL23, RPL23A, RPL23AP11, RPL23AP14, RPL23AP21, RPL23AP22, RPL23AP26, RPL23AP36, RPL23AP42, RPL23AP5, RPL23AP51, RPL23AP66, RPL23AP7, RPL23AP70, RPL23AP79,
RPL23AP8, RPL23AP82, RPL23AP85, RPL23AP89, RPL23AP90, RPL23P3, RPL23P6, RPL23P8, RPL24, RPL24P4, RPL24P6, RPL24P8, RPL26, RPL26L1, RPL26L1-AS1, RPL26P10, RPL26P12, RPL26P2, RPL26P20, RPL26P29, RPL26P3, RPL26P32, RPL26P5, RPL26P8, RPL27,
RPL27A, RPL27AP2, RPL27AP6, RPL27P1, RPL27P2, RPL27P4, RPL28, RPL29, RPL29P21, RPL29P34, RPL29P35, RPL3, RPL30, RPL30P12, RPL30P9, RPL31, RPL31P15, RPL31P2, RPL31P23, RPL31P25, RPL31P28, RPL31P29, RPL31P33, RPL31P34, RPL31P36,
RPL31P44, RPL31P50, RPL31P51, RPL31P57, RPL31P59, RPL31P64, RPL32, RPL32P1, RPL32P20, RPL32P23, RPL32P27, RPL32P29, RPL32P3, RPL32P4, RPL34, RPL34-DT, RPL34P16, RPL34P17, RPL34P21, RPL34P27, RPL34P5, RPL34P9, RPL35, RPL35A, RPL35AP,
RPL35AP14, RPL35AP17, RPL35AP26, RPL35P9, RPL36, RPL36A, RPL36A-HNRNPH2, RPL36AL, RPL36AP14, RPL36AP27, RPL36AP37, RPL36AP48, RPL36P1, RPL36P19, RPL36P20, RPL36P7, RPL36P8, RPL37, RPL37A, RPL37A-DT, RPL37P18, RPL37P19, RPL38, RPL39, RPL39L,
RPL3P8, RPL4, RPL41, RPL4P6, RPL5, RPL5P16, RPL5P17, RPL5P21, RPL5P23, RPL5P24, RPL5P28, RPL5P8, RPL5P9, RPL6, RPL6P28, RPL6P7, RPL7, RPL7A, RPL7AP12, RPL7AP14, RPL7AP3, RPL7AP32, RPL7AP4, RPL7AP42, RPL7AP44,
RPL7AP47, RPL7AP60, RPL7AP65, RPL7AP70, RPL7AP75, RPL7AP78, RPL7L1, RPL7L1P8, RPL7P12, RPL7P17, RPL7P29, RPL7P3, RPL7P5, RPL7P51, RPL7P60, RPL8, RPL8P4, RPL8P5, RPL9, RPL9P12, RPL9P14, RPL9P2, RPL9P24, RPLP0, RPLP0P10,
RPLP0P12, RPLP0P2, RPLP0P6, RPLP1, RPLP1P13, RPLP1P9, RPLP2, RPLP2P4, RPN1, RPN2, RPP14, RPP21, RPP25, RPP25L, RPP30, RPP38, RPP38-DT, RPP40, RPPH1, RPPH1-2P, RPRD1A, RPRD1B, RPRD2, RPRM, RPRML,
RPS10, RPS10-NUDT3, RPS10P11, RPS10P22, RPS10P27, RPS10P9, RPS11, RPS11P5, RPS12, RPS12P15, RPS12P28, RPS13, RPS13P1, RPS13P2, RPS13P3, RPS13P4, RPS13P8, RPS14, RPS14P6, RPS15, RPS15A, RPS15AP1, RPS15AP11, RPS15AP19, RPS15AP23,
RPS15AP25, RPS15AP29, RPS15AP8, RPS15P1, RPS15P2, RPS15P7, RPS16, RPS16P1, RPS16P2, RPS16P4, RPS17, RPS17P12, RPS17P13, RPS17P6, RPS17P7, RPS18, RPS18P10, RPS18P12, RPS18P3, RPS18P7, RPS19, RPS19BP1, RPS2, RPS20, RPS20P20,
RPS20P23, RPS20P25, RPS20P28, RPS20P29, RPS20P31, RPS20P33, RPS21, RPS21-DT, RPS21P5, RPS23, RPS23P8, RPS24, RPS24P17, RPS25, RPS25P10, RPS25P7, RPS26, RPS26P12, RPS26P19, RPS26P46, RPS26P9, RPS27, RPS27A, RPS27AP16, RPS27AP4,
RPS27AP8, RPS27L, RPS27P16, RPS27P30, RPS27P5, RPS28, RPS28P5, RPS29, RPS29P10, RPS29P14, RPS29P22, RPS29P23, RPS2P1, RPS2P10, RPS2P15, RPS2P20, RPS2P29, RPS2P3, RPS2P31, RPS2P32, RPS2P34, RPS2P37, RPS2P46, RPS2P49, RPS2P5,
RPS2P51, RPS2P6, RPS3, RPS3A, RPS3AP3, RPS3AP32, RPS3AP36, RPS3P2, RPS3P5, RPS4X, RPS4XP10, RPS4XP11, RPS4XP14, RPS4XP16, RPS4XP7, RPS4XP8, RPS4Y1, RPS4Y1P1, RPS5, RPS5P5, RPS6, RPS6KA1, RPS6KA2, RPS6KA2-IT1, RPS6KA3,
RPS6KA4, RPS6KA5, RPS6KA6, RPS6KB1, RPS6KB2, RPS6KC1, RPS6KL1, RPS6P21, RPS6P8, RPS6P9, RPS7, RPS7P1, RPS7P11, RPS8, RPS9, RPSA, RPSAP11, RPSAP31, RPSAP33, RPSAP43, RPSAP45, RPSAP62, RPSAP74, RPTOR, RPUSD1,
RPUSD2, RPUSD3, RPUSD4, RRAD, RRAGA, RRAGB, RRAGC, RRAGC-DT, RRAGD, RRAS, RRAS2, RRBP1, RREB1, RRM1, RRM2, RRM2B, RRM2P2, RRN3, RRN3P1, RRP1, RRP12, RRP15, RRP1B, RRP36, RRP7A,
RRP7BP, RRP8, RRP9, RRS1, RRS1-DT, RSAD1, RSAD2, RSBN1, RSBN1L, RSF1, RSKR, RSL1D1, RSL24D1, RSPH1, RSPH1-DT, RSPH14, RSPH3, RSPH4A, RSPH6A, RSPH9, RSPO2, RSPO3, RSPRY1, RSRC1, RSRC2,
RSRP1, RSU1, RTBDN, RTBDN-AS1, RTCA, RTCB, RTEL1, RTEL1-TNFRSF6B, RTF1, RTF2, RTKN, RTKN2, RTL1, RTL10, RTL5, RTL6, RTL8A, RTL8B, RTL8C, RTL9, RTN1, RTN2, RTN3, RTN4, RTN4IP1,
RTN4R, RTN4RL1, RTN4RL2, RTP1, RTP2, RTP3, RTP4, RTRAF, RTTN, RUBCN, RUBCNL, RUFY1, RUFY1-AS1, RUFY2, RUFY3, RUFY4, RUMY1, RUMY2, RUMY4, RUNDC1, RUNDC3A, RUNDC3B, RUNX1T1, RUNX2, RUNX3,
RUSC1, RUSC1-AS1, RUSC2, RUSF1, RUSF1-DT, RUVBL1, RUVBL1-AS1, RUVBL2, RWDD1, RWDD2A, RWDD2B, RWDD3, RWDD3-DT, RWDD4, RXFP3, RXFP4, RXRA, RXRB, RXYLT1, RXYLT1-AS1, RYK, RYR1, RYR2, RYR3, S100A1,
S100A10, S100A11, S100A12, S100A13, S100A14, S100A16, S100A2, S100A3, S100A4, S100A5, S100A6, S100A7A, S100A8, S100A9, S100B, S100P, S100PBP, S100Z, S1PR1, S1PR2, S1PR3, S1PR4, S1PR5, SAA1, SAA2,
SAA2-SAA4, SAAL1, SAC3D1, SACK1A, SACK1B, SACK1D, SACK1E, SACK1F, SACK1G, SACK1H, SACM1L, SACS, SACS-AS1, SAE1, SAFB, SAFB2, SAGE1, SALL1, SALL2, SALL4, SALL4P3, SALL4P5, SAMD10, SAMD11, SAMD12,
SAMD13, SAMD14, SAMD15, SAMD3, SAMD4A, SAMD4B, SAMD5, SAMD8, SAMD9, SAMD9L, SAMHD1, SAMM50, SAMMSON, SAMSN1, SAMSN1-AS1, SAMTOR, SANBR, SAP130, SAP18, SAP18P3, SAP25, SAP30, SAP30-DT, SAP30BP, SAP30BP-AS1,
SAP30L, SAP30L-AS1, SAPCD1, SAPCD2, SAR1A, SAR1B, SARAF, SARDH, SARM1, SARNP, SARS1, SARS2, SART1, SART3, SASH1, SASH3, SASS6, SAT1, SAT1-DT, SAT2, SATB1, SATB2, SATB2-AS1, SAV1, SAXO1,
SAXO2, SAXO3, SAXO4, SAXO5, SAXO6, SAYSD1, SBDS, SBDSP1, SBF1, SBF2, SBF2-AS1, SBK1, SBK2, SBNO1, SBNO1-AS1, SBNO2, SBSN, SBSPON, SC5D, SCAANT1, SCAF1, SCAF11, SCAF4, SCAF8, SCAI,
SCAMP1, SCAMP1-AS1, SCAMP2, SCAMP3, SCAMP4, SCAMP5, SCAND1, SCAND3, SCAND3-AS1, SCAP, SCAPER, SCARA3, SCARB1, SCARB2, SCARF1, SCARF2, SCARNA1, SCARNA11, SCARNA12, SCARNA13, SCARNA15, SCARNA16, SCARNA17, SCARNA2, SCARNA20,
SCARNA21, SCARNA4, SCART1, SCAT1, SCAT8, SCCPDH, SCD, SCD5, SCDAL, SCFD1, SCFD2, SCG2, SCG3, SCG5, SCGB1A1, SCGB1D1, SCGB1D5P, SCGB2A1, SCGB2A2, SCGB3A1, SCGN, SCHIP1, SCHLAP1, SCIMP, SCIN,
SCIRT, SCLT1, SCLY, SCMH1, SCMH1-DT, SCML1, SCML2, SCML4, SCN1A, SCN1B, SCN2A, SCN2B, SCN3A, SCN3B, SCN4A, SCN4B, SCN5A, SCN8A, SCN9A, SCNN1A, SCNN1B, SCNN1D, SCNN1G, SCO1, SCO2,
SCOC, SCP2, SCPEP1, SCRG1, SCRIB, SCRN1, SCRN2, SCRN3, SCRT1, SCRT2, SCTR, SCTR-AS1, SCUBE1, SCUBE1-AS1, SCUBE1-AS2, SCUBE2, SCUBE3, SCX, SCYL1, SCYL2, SCYL2P1, SCYL3, SDAD1, SDAD1-AS1, SDAD1P1,
SDC1, SDC2, SDC3, SDC4, SDCBP, SDCBP2, SDCBP2-AS1, SDCBP2P1, SDCCAG8, SDE2, SDF2, SDF2L1, SDF4, SDHA, SDHAF1, SDHAF2, SDHAF3, SDHAF4, SDHAP1, SDHAP2, SDHAP3, SDHAP4, SDHB, SDHC, SDHD,
SDK1, SDK1-AS1, SDK2, SDR16C5, SDR16C6P, SDR39U1, SDR42E1, SDR42E2, SDS, SDSL, SEC11A, SEC11C, SEC13, SEC14L1, SEC14L2, SEC14L4, SEC14L5, SEC14L6, SEC16A, SEC1P, SEC22A, SEC22B, SEC22C, SEC23A, SEC23A-AS1,
SEC23B, SEC23IP, SEC24A, SEC24AP1, SEC24B, SEC24B-AS1, SEC24C, SEC24D, SEC31A, SEC31B, SEC61A1, SEC61A2, SEC61B, SEC61G, SEC61G-DT, SEC62, SEC63, SECISBP2, SECISBP2L, SECTM1, SEH1L, SEL1L, SEL1L2, SEL1L3, SELE,
SELENBP1, SELENOF, SELENOH, SELENOI, SELENOK, SELENOM, SELENON, SELENOO, SELENOOLP, SELENOP, SELENOS, SELENOT, SELENOV, SELENOW, SELL, SELP, SELPLG, SEM1, SEMA3A, SEMA3B, SEMA3C, SEMA3D, SEMA3E, SEMA3F, SEMA3F-AS1,
SEMA4A, SEMA4B, SEMA4C, SEMA4D, SEMA4F, SEMA4G, SEMA5A, SEMA5B, SEMA6A, SEMA6A-AS2, SEMA6B, SEMA6C, SEMA6D, SEMA7A, SEMG1, SENCR, SENP1, SENP2, SENP3, SENP5, SENP6, SENP7, SENP8, SEPHS1, SEPHS2,
SEPSECS, SEPTIN1, SEPTIN10, SEPTIN11, SEPTIN2, SEPTIN3, SEPTIN4, SEPTIN4-AS1, SEPTIN5, SEPTIN6, SEPTIN7, SEPTIN7-DT, SEPTIN7P1, SEPTIN7P13, SEPTIN7P2, SEPTIN7P6, SEPTIN7P9, SEPTIN8, SEPTIN9, SEPTIN9-DT, SERAC1, SERBP1, SERF2, SERGEF, SERHL,
SERHL2, SERINC1, SERINC2, SERINC3, SERINC4, SERINC5, SERP1, SERP2, SERPINA1, SERPINA10, SERPINA11, SERPINA13P, SERPINA2, SERPINA3, SERPINA5, SERPINA6, SERPINA9, SERPINB1, SERPINB2, SERPINB5, SERPINB6, SERPINB7, SERPINB8, SERPINB8P1, SERPINB9,
SERPINC1, SERPIND1, SERPINE1, SERPINE2, SERPINF1, SERPING1, SERPINH1, SERPINI1, SERTAD1, SERTAD2, SERTAD3, SERTAD3-AS1, SERTAD4, SERTM1, SESN1, SESN2, SESN3, SESTD1, SET, SETBP1, SETBP1-DT, SETD1A, SETD1B, SETD2, SETD3,
SETD4, SETD5, SETD6, SETD9, SETDB1, SETDB2, SETMAR, SETP11, SETSIP, SETX, SEZ6, SEZ6L, SEZ6L2, SF1, SF3A1, SF3A2, SF3A2P1, SF3A3, SF3B1, SF3B2, SF3B3, SF3B4, SF3B5, SF3B6, SFI1,
SFMBT1, SFMBT2, SFN, SFPQ, SFR1, SFRP1, SFRP4, SFSWAP, SFT2D1, SFT2D2, SFT2D3, SFTA1P, SFTA2, SFTA3, SFTPA1, SFTPD, SFXN1, SFXN2, SFXN3, SFXN4, SFXN5, SGCA, SGCB, SGCE, SGF29,
SGIP1, SGK1, SGK2, SGK3, SGMS1, SGMS2, SGO1, SGO2, SGPL1, SGPP1, SGPP2, SGSH, SGSM1, SGSM2, SGSM3, SGTA, SGTB, SH2B1, SH2B2, SH2B3, SH2D1A, SH2D1B, SH2D2A, SH2D3A, SH2D3C,
SH2D4A, SH2D4B, SH2D5, SH2D6, SH2D7, SH3BGR, SH3BGRL, SH3BGRL2, SH3BGRL3, SH3BP1, SH3BP2, SH3BP4, SH3BP5, SH3BP5-AS1, SH3BP5L, SH3D19, SH3GL1, SH3GL1P1, SH3GL3, SH3GLB1, SH3GLB2, SH3KBP1, SH3PXD2A, SH3PXD2A-AS1, SH3PXD2B,
SH3RF1, SH3RF2, SH3RF3, SH3TC1, SH3TC2, SH3TC2-DT, SH3YL1, SHANK1, SHANK2, SHARPIN, SHB, SHBG, SHC1, SHC2, SHC3, SHC4, SHCBP1, SHCBP1L, SHE, SHF, SHFL, SHH, SHISA2, SHISA3, SHISA4,
SHISA5, SHISA9, SHISAL2A, SHKBP1, SHLD1, SHLD2, SHLD3, SHMT1, SHMT2, SHOC1, SHOC2, SHOX2, SHPK, SHPRH, SHQ1, SHROOM1, SHROOM2, SHROOM3, SHROOM4, SHTN1, SIAE, SIAH1, SIAH2, SIAH3, SIDT1,
SIDT2, SIGIRR, SIGLEC1, SIGLEC11, SIGLEC12, SIGLEC15, SIGLEC16, SIGLEC17P, SIGLEC6, SIGLEC8, SIGMAR1, SIK2, SIK3, SIKE1, SIL1, SIM1, SIM2, SIN3A, SIN3B, SINHCAF, SIPA1, SIPA1L1, SIPA1L1-AS1, SIPA1L2, SIPA1L3,
SIRAL1, SIRAL2, SIRLNT, SIRPA, SIRPB1, SIRPB2, SIRPB3P, SIRPD, SIRPG, SIRT1, SIRT2, SIRT3, SIRT4, SIRT5, SIRT6, SIRT7, SIT1, SIVA1, SIX1, SIX2, SIX3, SIX3-AS1, SIX4, SIX5, SKA1,
SKA2, SKA3, SKAP1, SKAP2, SKI, SKIC2, SKIC3, SKIC8, SKIDA1, SKIL, SKOR1, SKOR1-AS1, SKP1, SKP2, SLA, SLA2, SLAIN1, SLAIN2, SLAMF1, SLAMF6, SLAMF7, SLAMF8, SLAMF9, SLBP, SLC10A1,
SLC10A3, SLC10A6, SLC10A7, SLC11A2, SLC12A1, SLC12A2, SLC12A2-DT, SLC12A4, SLC12A5, SLC12A5-AS1, SLC12A6, SLC12A7, SLC12A8, SLC12A9, SLC12A9-AS1, SLC13A3, SLC13A4, SLC13A5, SLC14A1, SLC14A2, SLC15A1, SLC15A2, SLC15A3, SLC15A4, SLC16A1,
SLC16A10, SLC16A11, SLC16A12, SLC16A12-AS1, SLC16A13, SLC16A14, SLC16A2, SLC16A3, SLC16A4, SLC16A5, SLC16A6, SLC16A7, SLC16A9, SLC17A3, SLC17A5, SLC17A7, SLC17A8, SLC17A9, SLC18A1, SLC18B1, SLC19A1, SLC19A2, SLC19A3, SLC1A1, SLC1A2-AS2,
SLC1A3, SLC1A3-AS1, SLC1A4, SLC1A5, SLC1A6, SLC20A1, SLC20A2, SLC22A11, SLC22A14, SLC22A15, SLC22A16, SLC22A17, SLC22A2, SLC22A20P, SLC22A23, SLC22A3, SLC22A31, SLC22A4, SLC22A5, SLC22A7, SLC22A8, SLC23A1, SLC23A2, SLC24A1, SLC24A3,
SLC24A4, SLC25A1, SLC25A10, SLC25A11, SLC25A12, SLC25A13, SLC25A14, SLC25A15, SLC25A16, SLC25A17, SLC25A18, SLC25A19, SLC25A2, SLC25A20, SLC25A21, SLC25A22, SLC25A23, SLC25A24, SLC25A25, SLC25A26, SLC25A27, SLC25A28, SLC25A29, SLC25A3, SLC25A30,
SLC25A31, SLC25A32, SLC25A33, SLC25A34, SLC25A35, SLC25A36, SLC25A37, SLC25A38, SLC25A39, SLC25A39P2, SLC25A4, SLC25A40, SLC25A42, SLC25A43, SLC25A44, SLC25A45, SLC25A46, SLC25A48, SLC25A5, SLC25A5-AS1, SLC25A51, SLC25A53, SLC25A6, SLC25A6P6, SLC26A1,
SLC26A10P, SLC26A11, SLC26A2, SLC26A3, SLC26A4, SLC26A5, SLC26A6, SLC26A7, SLC26A8, SLC26A9, SLC27A1, SLC27A2, SLC27A3, SLC27A4, SLC27A5, SLC27A6, SLC28A2, SLC28A2-AS1, SLC28A3, SLC29A1, SLC29A2, SLC29A3, SLC29A4, SLC2A1, SLC2A1-DT,
SLC2A11, SLC2A12, SLC2A13, SLC2A14, SLC2A2, SLC2A3, SLC2A4, SLC2A4RG, SLC2A5, SLC2A6, SLC2A8, SLC2A9, SLC2A9-AS1, SLC2AXP1, SLC30A1, SLC30A10, SLC30A2, SLC30A3, SLC30A4, SLC30A5, SLC30A6, SLC30A6-DT, SLC30A7, SLC30A9, SLC31A1,
SLC31A2, SLC32A1, SLC33A1, SLC33A2, SLC34A1, SLC34A2, SLC34A3, SLC35A1, SLC35A2, SLC35A3, SLC35A4, SLC35A5, SLC35B1, SLC35B2, SLC35B3, SLC35B4, SLC35C1, SLC35D1, SLC35D2, SLC35D3, SLC35D4, SLC35E1, SLC35E2B, SLC35E3, SLC35E4,
SLC35F1, SLC35F2, SLC35F3, SLC35F4, SLC35F5, SLC35F6, SLC35G1, SLC35G2, SLC35G6, SLC35H1, SLC36A1, SLC36A2, SLC36A3, SLC36A4, SLC37A1, SLC37A2, SLC37A3, SLC37A4, SLC38A1, SLC38A10, SLC38A11, SLC38A12, SLC38A2, SLC38A2-AS1, SLC38A3,
SLC38A4, SLC38A4-AS1, SLC38A5, SLC38A6, SLC38A7, SLC38A8, SLC38A9, SLC39A1, SLC39A10, SLC39A11, SLC39A13, SLC39A13-AS1, SLC39A14, SLC39A2, SLC39A3, SLC39A4, SLC39A5, SLC39A6, SLC39A7, SLC39A8, SLC39A9, SLC3A1, SLC3A2, SLC40A1, SLC41A1,
SLC41A2, SLC41A3, SLC41A3-AS1, SLC43A1, SLC43A2, SLC43A3, SLC44A1, SLC44A2, SLC44A3, SLC44A3-AS1, SLC44A4, SLC44A5, SLC45A3, SLC45A4, SLC45A4-AS1, SLC46A1, SLC46A3, SLC47A1, SLC47A1P1, SLC47A2, SLC48A1, SLC49A3, SLC49A4, SLC4A10, SLC4A11,
SLC4A1AP, SLC4A2, SLC4A3, SLC4A4, SLC4A5, SLC4A7, SLC4A8, SLC4A8-AS1, SLC4A9, SLC50A1, SLC51A, SLC51B, SLC52A1, SLC52A2, SLC52A3, SLC5A1, SLC5A10, SLC5A11, SLC5A12, SLC5A2, SLC5A3, SLC5A4, SLC5A4-AS1, SLC5A5, SLC5A6,
SLC5A7, SLC5A9, SLC60A1, SLC60A2, SLC60A2-DT, SLC60A2P1, SLC61A1, SLC66A1, SLC66A1LP, SLC66A2, SLC66A2P2, SLC66A3, SLC67A1, SLC67A1-AS, SLC67A2, SLC68A1, SLC6A1, SLC6A1-AS1, SLC6A11, SLC6A12, SLC6A12-AS1, SLC6A13, SLC6A15, SLC6A16, SLC6A2,
SLC6A20, SLC6A3, SLC6A4, SLC6A5, SLC6A6, SLC6A8, SLC6A9, SLC71A1, SLC71A2, SLC71A3P, SLC75A1, SLC7A1, SLC7A10, SLC7A11, SLC7A11-AS1, SLC7A14, SLC7A2, SLC7A2-IT1, SLC7A5, SLC7A5P1, SLC7A6, SLC7A6OS, SLC7A7, SLC7A8, SLC8A1,
SLC8A2, SLC8A3, SLC8B1, SLC9A1, SLC9A2, SLC9A3-OT1, SLC9A5, SLC9A6, SLC9A7, SLC9A7P1, SLC9A8, SLC9A9, SLC9B1, SLC9B2, SLC9C1, SLC9C2, SLC9D1, SLCO1A2, SLCO2A1, SLCO2B1, SLCO3A1, SLCO4A1, SLCO4A1-AS1, SLCO4C1, SLCO5A1,
SLCO5A1-AS1, SLCO6A1, SLEAR, SLF1, SLF2, SLFN11, SLFN12, SLFN12L, SLFN13, SLFN5, SLFNL1, SLFNL1-AS1, SLIRP, SLIRP-OT1, SLIT1, SLIT2, SLIT3, SLITRK1, SLITRK3, SLITRK5, SLK, SLMAP, SLTM, SLU7, SLX4,
SLX4IP, SLX9, SMAD1, SMAD1-AS2, SMAD2, SMAD3, SMAD3-AS1, SMAD4, SMAD5, SMAD6, SMAD7, SMAD9, SMAGP, SMAP1, SMAP2, SMARCA1, SMARCA2, SMARCA4, SMARCA5, SMARCAD1, SMARCAD1-DT, SMARCAL1, SMARCB1, SMARCC1, SMARCC2,
SMARCD1, SMARCD2, SMARCD3, SMARCE1, SMARCE1P5, SMASR, SMBD1P, SMC1A, SMC1B, SMC2, SMC3, SMC4, SMC5, SMC6, SMCHD1, SMCO2, SMCO4, SMCP, SMCR2, SMCR8, SMDT1, SMG1, SMG1P1, SMG1P3, SMG1P5,
SMG1P7, SMG5, SMG6, SMG7, SMG7-AS1, SMG8, SMG9, SMIM1, SMIM10, SMIM10L1, SMIM12, SMIM13, SMIM14, SMIM14-DT, SMIM15, SMIM15P2, SMIM19, SMIM2-AS1, SMIM20, SMIM22, SMIM24, SMIM26, SMIM29, SMIM29-AS1, SMIM3,
SMIM30, SMIM32, SMIM35, SMIM36, SMIM43, SMIM47, SMIM5, SMIM7, SMKR1, SMN2, SMNDC1, SMO, SMOC1, SMOC2, SMOX, SMPD1, SMPD2, SMPD3, SMPD4, SMPD4BP, SMPD4P1, SMPDL3A, SMPDL3B, SMS, SMTN,
SMU1, SMUG1, SMUG1-AS1, SMURF1, SMURF2, SMYD1, SMYD2, SMYD3, SMYD3-AS1, SMYD4, SMYD5, SNAI1, SNAI2, SNAI3, SNAI3-AS1, SNAP23, SNAP25, SNAP25-AS1, SNAP29, SNAP47, SNAP91, SNAPC1, SNAPC2, SNAPC3, SNAPC4,
SNAPC5, SNAPC5P1, SNAPIN, SNCA, SNCA-AS1, SNCAIP, SNCB, SNCG, SND1, SNED1, SNF8, SNHG1, SNHG10, SNHG11, SNHG12, SNHG15, SNHG16, SNHG17, SNHG18, SNHG19, SNHG20, SNHG21, SNHG25, SNHG26, SNHG28,
SNHG29, SNHG3, SNHG31, SNHG32, SNHG33, SNHG4, SNHG5, SNHG7, SNHG8, SNIP1, SNN, SNORA1, SNORA10, SNORA13, SNORA14B, SNORA15, SNORA16A, SNORA16B, SNORA17A, SNORA17B, SNORA18, SNORA21, SNORA21B, SNORA24, SNORA24B,
SNORA25, SNORA26, SNORA28, SNORA30, SNORA31, SNORA31B, SNORA33, SNORA36C, SNORA37, SNORA38, SNORA3A, SNORA3C, SNORA40, SNORA40C, SNORA41, SNORA44, SNORA48, SNORA50C, SNORA51, SNORA54, SNORA55, SNORA56, SNORA57, SNORA58B, SNORA6,
SNORA60, SNORA61, SNORA62, SNORA63, SNORA63B, SNORA63D, SNORA64, SNORA65, SNORA66, SNORA67, SNORA68, SNORA68B, SNORA70, SNORA70D, SNORA71C, SNORA71D, SNORA71E, SNORA72, SNORA73A, SNORA73B, SNORA74, SNORA74A, SNORA74D, SNORA75, SNORA78,
SNORA79B, SNORA7A, SNORA7B, SNORA8, SNORA80B, SNORA80E, SNORA81, SNORA84, SNORA9, SNORC, SNORD10, SNORD100, SNORD101, SNORD104, SNORD105, SNORD105B, SNORD110, SNORD111, SNORD112, SNORD114-1, SNORD114-10, SNORD114-13, SNORD114-16, SNORD114-25, SNORD114-9,
SNORD115-11, SNORD115-2, SNORD115-34, SNORD116-1, SNORD116-10, SNORD116-17, SNORD116-19, SNORD116-2, SNORD116-20, SNORD116-28, SNORD116-30, SNORD116-5, SNORD116-7, SNORD116-8, SNORD116-9, SNORD117, SNORD118, SNORD12, SNORD12B, SNORD12C, SNORD13, SNORD13P3, SNORD14A, SNORD14B, SNORD14C,
SNORD14D, SNORD14E, SNORD15A, SNORD15B, SNORD16, SNORD17, SNORD18A, SNORD18B, SNORD18C, SNORD19B, SNORD1A, SNORD1C, SNORD2, SNORD20, SNORD21, SNORD24, SNORD25, SNORD26, SNORD27, SNORD30, SNORD32A, SNORD33, SNORD34, SNORD35A, SNORD35B,
SNORD36A, SNORD36B, SNORD36C, SNORD37, SNORD38A, SNORD38B, SNORD38C, SNORD3G, SNORD3J, SNORD42A, SNORD42B, SNORD43, SNORD45A, SNORD45B, SNORD45C, SNORD46, SNORD48, SNORD49A, SNORD4A, SNORD4B, SNORD5, SNORD50B, SNORD51, SNORD52, SNORD54,
SNORD55, SNORD56, SNORD57, SNORD58A, SNORD58B, SNORD59A, SNORD6, SNORD60, SNORD61, SNORD62A, SNORD62B, SNORD63B, SNORD65, SNORD65C, SNORD66, SNORD67, SNORD7, SNORD70, SNORD71, SNORD73A, SNORD73B, SNORD74B, SNORD8, SNORD82, SNORD83A,
SNORD83B, SNORD84, SNORD86, SNORD87, SNORD88A, SNORD88B, SNORD88C, SNORD89, SNORD9, SNORD90, SNORD93, SNORD94, SNORD95, SNORD96A, SNORD97, SNORD99, snoZ196, SNPH, SNRK, SNRNP200, SNRNP25, SNRNP27, SNRNP35, SNRNP40, SNRNP48,
SNRNP70, SNRPA, SNRPA1, SNRPA1-DT, SNRPB, SNRPB2, SNRPC, SNRPD1, SNRPD2, SNRPD3, SNRPE, SNRPEP8, SNRPF, SNRPF-DT, SNRPFP4, SNRPG, SNRPGP19, SNRPN, SNTA1, SNTB1, SNTB2, SNTG1, SNTG2, SNU13, SNUPN,
SNURF, SNW1, SNX1, SNX10, SNX10-AS1, SNX11, SNX12, SNX13, SNX14, SNX15, SNX16, SNX17, SNX18, SNX18P2, SNX18P27, SNX19, SNX2, SNX20, SNX21, SNX22, SNX24, SNX25, SNX25P1, SNX27, SNX29,
SNX29P2, SNX3, SNX30, SNX30-DT, SNX31, SNX32, SNX33, SNX4, SNX5, SNX5P1, SNX6, SNX7, SNX8, SNX9, SOAT1, SOAT2, SOBP, SOCS1, SOCS2, SOCS2-AS1, SOCS3, SOCS3-DT, SOCS4, SOCS5, SOCS5P5,
SOCS6, SOCS7, SOD1, SOD2, SON, SORBS1, SORBS2, SORBS3, SORCS1, SORD, SORD2P, SORL1, SORL1-AS1, SORT1, SOS1, SOS2, SOSTDC1, SOWAHA, SOWAHC, SOWAHD, SOX1, SOX12, SOX13, SOX14, SOX15,
SOX17, SOX18, SOX2, SOX2-OT, SOX21, SOX21-AS1, SOX30, SOX4, SOX5, SOX5-AS1, SOX6, SOX7, SOX7-AS1, SOX8, SOX9, SOX9-AS1, SP1, SP100, SP110, SP140, SP140L, SP2, SP3, SP4, SP5,
SP6, SP7, SP8, SP9, SPA17, SPAAR, SPACA1, SPACA3, SPACA5, SPACA6, SPACA9, SPACDR, SPAG1, SPAG16, SPAG17, SPAG4, SPAG5, SPAG6, SPAG7, SPAG8, SPAG9, SPANXB1, SPARC, SPART, SPART-AS1,
SPAST, SPATA1, SPATA12, SPATA13, SPATA13-AS1, SPATA16, SPATA17, SPATA18, SPATA19, SPATA2, SPATA20, SPATA22, SPATA24, SPATA25, SPATA2L, SPATA31G1, SPATA32, SPATA33, SPATA4, SPATA41, SPATA45, SPATA6, SPATA6L, SPATA7, SPATA8,
SPATA8-AS1, SPATC1, SPATC1L, SPATS2, SPATS2L, SPC24, SPC25, SPCS1, SPCS2, SPCS3, SPCS3-AS1, SPDL1, SPDYA, SPDYC, SPDYE4, SPECC1, SPECC1-DT, SPECC1L, SPECC1L-ADORA2A, SPEF1, SPEF2, SPEG, SPEN, SPEN-AS1, SPESP1,
SPG11, SPG21, SPHK1, SPHK2, SPIB, SPICE1, SPIDR, SPIN1, SPIN2B, SPIN3, SPIN4, SPINDOC, SPINK2, SPINK4, SPINT1, SPINT1-AS1, SPINT2, SPINT3, SPIRE1, SPIRE2, SPMAP2, SPMAP2L, SPMIP10, SPMIP3, SPMIP4,
SPMIP5, SPMIP6, SPMIP8, SPN, SPNS1, SPNS2, SPNS3, SPOCD1, SPOCK1, SPOCK2, SPOCK3, SPON2, SPOP, SPOPL, SPOUT1, SPP1, SPPL2A, SPPL2B, SPPL3, SPR, SPRED1, SPRED2, SPRED3, SPRING1, SPRING1P3,
SPRR1B, SPRR2C, SPRR2D, SPRR3, SPRR4, SPRTN, SPRY1, SPRY2, SPRY3, SPRY4, SPRYD3, SPRYD4, SPRYD7, SPSB1, SPSB3, SPSB4, SPTA1, SPTAN1, SPTB, SPTBN1, SPTBN2, SPTBN4, SPTBN5, SPTLC1, SPTLC2,
SPTLC3, SPTSSA, SPTSSB, SPTY2D1, SPX, SQLE, SQLE-DT, SQOR, SQSTM1, SRA1, SRARP, SRBD1, SRC, SRCAP, SRCAP-AS1, SRCIN1, SRD5A1, SRD5A2, SRD5A3, SRD5A3-AS1, SREBF1, SREBF2, SREK1, SREK1IP1, SRF,
SRFBP1, SRGAP1, SRGAP2, SRGAP2B, SRGAP2C, SRGAP3, SRGN, SRI, SRL, SRM, SRMS, SRP14, SRP14-DT, SRP19, SRP54, SRP68, SRP72, SRP72P1, SRP72P2, SRP9, SRPK1, SRPK2, SRPK2P1, SRPK3, SRPRA,
SRPRB, SRPX, SRPX2, SRR, SRRD, SRRM1, SRRM2, SRRM2-AS1, SRRM3, SRRM5, SRRT, SRSF1, SRSF10, SRSF11, SRSF12, SRSF2, SRSF3, SRSF4, SRSF5, SRSF6, SRSF7, SRSF8, SRSF8CP, SRSF9, SRXN1,
SS18, SS18L1, SS18L2, SSB, SSBP1, SSBP2, SSBP3, SSBP3P5, SSBP4, SSC4D, SSC5D, SSH1, SSH2, SSH3, SSNA1, SSPN, SSPN-AS1, SSPOP, SSR1, SSR1P2, SSR2, SSR3, SSR4, SSR4P1, SSRP1,
SSTR1, SSTR2, SSTR4, SSTR5, SSTR5-AS1, SSU72, SSU72-AS1, SSUH2, SSX2IP, ST13, ST13P19, ST14, ST18, ST20, ST20-MTHFS, ST3GAL1, ST3GAL2, ST3GAL3, ST3GAL4, ST3GAL5, ST3GAL6, ST6GAL1, ST6GAL2, ST6GALNAC1, ST6GALNAC2,
ST6GALNAC3, ST6GALNAC4, ST6GALNAC5, ST6GALNAC6, ST6GALNAC6-1, ST7-AS1, ST7-OT4, ST7L, ST8SIA1, ST8SIA2, ST8SIA4, ST8SIA5, ST8SIA5-DT, ST8SIA6, ST8SIA6-AS1, STAB1, STAB2, STAC, STAC2, STAC3, STAG1, STAG1-DT, STAG2, STAG3, STAG3L3,
STAG3L4, STAG3L5P, STAM, STAM-DT, STAM2, STAMBP, STAMBPL1, STAP1, STAP2, STAR, STARD10, STARD13, STARD13-AS, STARD3, STARD3NL, STARD4, STARD4-AS1, STARD5, STARD6, STARD7, STARD8, STARD9, STAT1, STAT2, STAT3,
STAT4, STAT4-AS1, STAT5A, STAT5B, STAT6, STAU1, STAU2, STAU2-AS1, STBD1, STBD1P1, STC1, STC2, STEAP1, STEAP1B-AS1, STEAP2, STEAP2-AS1, STEAP3, STEAP4, STEEP1, STH, STIL, STIM1, STIM1-AS1, STIM2, STIM2-AS1,
STIMATE, STIMATE-MUSTN1, STING1, STIP1, STK10, STK11, STK11IP, STK16, STK17A, STK17B, STK24, STK25, STK26, STK3, STK31, STK32A, STK32B, STK32C, STK33, STK35, STK36, STK38, STK38L, STK4, STK4-DT,
STK40, STKLD1, STMN1, STMN3, STMND1, STMP1, STN1, STOM, STOML1, STOML2, STON1, STON1-GTF2A1L, STON2, STOX1, STOX2, STPG1, STPG2, STPG4, STRA6, STRA8, STRADA, STRADB, STRAP, STRBP, STRC,
STRIP1, STRIP2, STRN, STRN3, STRN4, STT3A, STT3A-AS1, STT3B, STUB1, STUB1-DT, STUM, STX10, STX11, STX12, STX16, STX16-NPEPL1, STX17, STX18, STX18-AS1, STX18P1, STX1A, STX1B, STX2, STX3, STX4,
STX5, STX5-DT, STX6, STX7, STX8, STXBP1, STXBP2, STXBP3, STXBP4, STXBP5, STXBP5-AS1, STXBP5L, STXBP6, STYK1, STYX, STYXL1, SUB1, SUCLA2, SUCLA2-AS1, SUCLG1, SUCLG2, SUCLG2-DT, SUCO, SUDS3, SUFU,
SUGCT, SUGP1, SUGP2, SUGT1, SUGT1-DT, SUGT1P1, SUGT1P3, SUGT1P4-STRA6LP, SUGT1P4-STRA6LP-CCDC180, SULF1, SULF2, SULT1A1, SULT1A2, SULT1B1, SULT1C2, SULT1C4, SULT1C5P, SULT2B1, SULT4A1, SULT6B1, SUMF2, SUMO1, SUMO2, SUMO2P12, SUMO2P19,
SUMO3, SUMO4, SUN1, SUN2, SUN3, SUN5, SUOX, SUPT16H, SUPT16HP1, SUPT20H, SUPT3H, SUPT4H1, SUPT5H, SUPT6H, SUPT7L, SUPV3L1, SURF1, SURF2, SURF4, SURF6, SUSD1, SUSD2, SUSD3, SUSD4, SUSD5,
SUSD6, SUV39H1, SUV39H2, SUZ12, SV2A, SV2B, SVBP, SVEP1, SVIL, SVIL-AS1, SVIP, SVOP, SVOPL, SWAP70, SWI5, SWSAP1, SWT1, SYAP1, SYBU, SYCE1L, SYCE2, SYCE3, SYCP2, SYCP2L, SYDE1,
SYDE2, SYF2, SYK, SYMPK, SYN1, SYN2, SYN3, SYNC, SYNCRIP, SYNDIG1L, SYNE1, SYNE2, SYNE3, SYNE3-AS1, SYNE4, SYNGAP1, SYNGR1, SYNGR2, SYNGR3, SYNGR4, SYNJ1, SYNJ2, SYNJ2BP, SYNJ2BP-COX16, SYNM
